Organism: Danio rerio
Source: Gene Ontology annotations
Aspect: biological process
Evidence codes: ISS sequence or structural similarity

Genes annotated directly (1):
- popdc1 (popeye domain cAMP effector 1): involved in, ISS

GO term: positive regulation of receptor recycling
Any process that activates or increases the frequency, rate or extent of receptor recycling.
Identifier: GO:0001921
Synonyms: up regulation of receptor recycling; up-regulation of receptor recycling; upregulation of receptor recycling
Parent terms: is a regulation of receptor recycling; is a positive regulation of macromolecule metabolic process; is a positive regulation of signaling
Regulates: positively regulates receptor recycling
